Disease: Galloway-Mowat syndrome 8
Species: Homo sapiens
Database: GenCC gene-disease validity submissions
Identifier: MONDO:0032693

Genes (1):
- NUP133 (nucleoporin 133): limited (autosomal recessive, Ambry Genetics); limited (unknown, Labcorp Genetics (formerly Invitae)) PMID:30427554; strong (autosomal recessive, G2P) PMID:30427554
